microRNA set: helper T cell diapedesis
Species: Homo sapiens
Database: miEAA, miRPathDB GO Biological process mature

microRNAs (11):
- hsa-miR-1184
- hsa-miR-126-3p
- hsa-miR-15a-5p
- hsa-miR-15b-5p
- hsa-miR-195-5p
- hsa-miR-3065-5p
- hsa-miR-31-3p
- hsa-miR-424-5p
- hsa-miR-497-5p
- hsa-miR-510-5p
- hsa-miR-6838-5p
